# PDEL(WBbt:0004383)

Organism: Caenorhabditis elegans
Source: WormEnrichr library Anatomic Associations WormBase 2018
Set type: genes associated with an anatomical structure

Genes (47):
gpa-16, trpa-1, F08G12.1, fmi-1, hlh-13, tba-9, asic-1, ztf-6, unc-32, nas-3, mtm-9, osm-12, dop-2, unc-9, tiam-1, twk-46, bas-1, cat-1, unc-73, arl-13, bbs-1, che-3, tub-1, mapk-15, dat-1,
dyf-11, atat-2, sulp-2, ida-1, ceh-20, mir-124, cat-2, inx-12, bbs-2, unc-53, unc-115, osm-6, che-2, dyf-6, sax-3, pkc-1, egl-36, bbs-8, tsp-17, hlh-25, inx-3, tbb-4
